Organism: Saccharomyces cerevisiae S288C
Source: Alliance of Genome Resources disease annotations
Evidence codes: IEA electronic annotation

Associated genes (4):
- CFT1 (cleavage/polyadenylation factor CFT1): implicated via orthology, IEA based on CPSF1 (Hsa)
- LTE1 (mitotic regulator LTE1): implicated via orthology, IEA based on RASGRF1 (Hsa)
- PCP1 (rhomboid protease PCP1): implicated via orthology, IEA based on PARL (Hsa)
- SCO1 (Cu-binding protein SCO1): implicated via orthology, IEA based on SCO2 (Hsa)

Further genes annotated to more specific terms (6):
GPA1, CCH1, STE4, VPS13, GPA2, YVC1

Disease: myopia
A refractive error characterized by the inability to see farther objects clearly.
Identifier: DOID:11830
Synonyms: myopias; near-sightedness; nearsightedness; near vision; short-sightedness
Parent terms: is a refractive error
Child terms with annotated genes: congenital stationary night blindness (5); Cohen syndrome (1)
